# MECP2 (methyl-CpG binding protein 2)

Organism: Homo sapiens
Source: ChEA3 tissue library, muscle
Content: genes co-expressed with the factor in samples of this tissue

Co-expressed genes (299):
ARID1B, CREBBP, NPIPB4, SPEN, DENND3, DIP2C-AS1, FAM193A, DNHD1, SIK3, TNRC6C, NPIPB5, HECTD4, SETBP1, KANSL1, DNAH1, SORBS1, TMEM63A, KMT2D, ATXN7, PHYKPL, PHF12, RREB1, CARINH, HMCN2, MIDEAS,
RBM33, ASH1L, GATAD2B, SPDYE16, CHD2, PRDM2, SMG1, TNS1, NFIA, AP000347.2, ZZEF1, BRD1, AFF1, SMG1P1, KMT2C, UBAP1L, POLR2J3, STARD9, RP11-188C12.2, PER2, ZXDC, MPV17L, ARHGAP26, RP11-216M21.1, MAVS,
VPS13D, AKAP13, WASH5P, DENND11, EP300, HERC2, KAT6A, ZBTB16, PLEKHM1P1, LRRC37A2, INO80D, NR2C2, ATXN1, INPP4A, DIP2A, MARF1, STAG3L5P, KMT2A, RGL4, HUWE1, SPATA31G1, STAG3, BICRAL, PPARGC1B, NUTM2G,
MAML1, CLMN, ITPKB, SMG1P3, RP11-848G14.5, FOXK1, TNRC6A, ZNF142, POGZ, NCOR1, SFSWAP, HDAC4, INSR, MDM4, RALGAPA2, CFLAR, EHMT1, CIITA, ACACB, ZNF592, TUBGCP6, LARP4B, SPDYE2, TCF7, RP11-274B21.1,
HTT, TRPV1, PKD1, SYNPO2, MTMR3, CICP14, ANKHD1, L3MBTL1, CLEC16A, MAP4, SYNE1, CYTH4, ADGB, ZNF767P, EP400, PKD1P6, PCNX1, OBSCN, FANCC, MARCHF6, GPRASP1, SPDYE10, UBR4, ARHGAP27, KDM2A,
CDH23, ANKMY1, ATG16L2, SAMD4A, ZFYVE26, KAT6B, MCF2L, TAF1, RLIMP1, UBN2, ARIH1, GPR17, CEP68, WDR91, NBEAL2, STAG3L3, SHROOM4, EZH1, FOXN3, MARK2P8, SH3BP2, CCDC88B, PHF2, MRTFB, STAG3L2,
GPATCH8, LONRF2, NPIPB3, SON, SMARCA2, SECISBP2, SRCAP, SRRM2, GARRE1, FGD2, PCNT, MYO18A, ZNF276, KIAA1217, LMTK2, SLMAP, SVIL, POLR2J2, CICP27, NAIP, LPP, RC3H1, CECR2, SETD2, HERC2P9,
SOX13, ZBTB20, DIDO1, KMT2E, NUTM2D, MKNK1, ELF2, SMG1P4, ZMAT1, ZNF442, LRCH3, LRRTM2, ZNF532, ARHGEF7, SLCO2B1, UVSSA, ACAP1, INPP5D, SMARCC2, CYTH1, NRDE2, ZBTB40, ITIH6, STAT3, MLXIP,
RALGAPA1, MAU2, GTF2IP20, TAC4, HIPK1, HIVEP2, ETF1P2, DMD, EPB41, CASZ1, DOCK8, TRIM66, USP54, MYO15B, PHC3, CELF1, SYNE2, CH17-472G23.4, ZNF814, MYO1F, PER3, FOXP2, MED28, VPS53, TACC2,
TPPP, MED13L, PLEKHM3, CXCR6, OTUD7B, USP36, CLASP1, IGSF9B, SORL1, SMYD4, IQCN, ECHDC2, ELMOD3, CD93, RPTOR, VWF, BCL6, SYK, CLIP1, BTG2, NBEA, RBSN, RERE, ATG2A, MICAL3,
CARD8, SETD1B, CROCCP3, RYR1, KLHDC4, KDM3B, C5AR1, ZCCHC2, TPCN2, LRRK2, ALPK3, LIG3, CENATAC, SH3GL1P1, SLC25A27, EEF2K, IFNK, LDLRAD4, WDR59, NUTM2B, SLC13A4, HLF, ITGAM, CYP2D6, RP1-168P16.3,
FLCN, LAT2, METTL16, RP11-157K17.5, YBX2, PRPF8, IGHMBP2, PER1, ZNF407, MGAT4A, FHIP1A, SSH2, MDN1, ZNF587, RPRD2, MLLT6, TRRAP, IQSEC1, DOCK4, TSPYL6, BCAS3, MUC20, PHF8, ATP6V0A1
